GO term: NoRC complex
Species: Mus musculus
Database: Gene Ontology annotations
Description: An ISWI complex that contains an ATPase subunit of the ISWI family (specifically SNF2H in mammals, which contain two ISWI homologs) and a Tip5 homolog. In mammals, NoRC is involved in regulation of transcription from RNAP I and RNA polymerase III promoters.
Identifier: GO:0090536
Parent terms: is a ISWI-type complex
Aspect: cellular component
Evidence codes: IBA biological aspect of ancestor; IPI physical interaction

Genes annotated directly (2):
- Baz2a (bromodomain adjacent to zinc finger domain, 2A): part of, IPI PMID:11532953; IBA
- Smarca5 (SNF2 related chromatin remodeling ATPase 5): part of, IPI PMID:11532953
